large posterior fontanelle
Mus musculus, Mouse Genome Informatics, Mammalian Phenotype annotations of single-gene genotypes

an abnormally increased size of the triangle-shaped membranous interval between the pair of parietal bones and the occipital bone for age-related norms; the posterior fontanelle is located at the lambda, at the junction between the sagittal suture and the lambdoid suture

Identifier: MP:0030387
Synonyms: enlarged lambdoid fontanelle; enlarged occipital fontanelle; enlarged posterior fontanelle; large lambdoid fontanel; large lambdoid fontanelle; large occipital fontanel
Parent terms: is a abnormal posterior fontanelle morphology; is a large fontanelles

Genes whose perturbation gives this phenotype (3):
- Bnc2 (basonuclin zinc finger protein 2): Bnc2<Gt(pU21)18Imeg>/Bnc2<Gt(pU21)18Imeg> PMID:19706529
- Itgb1bp1 (integrin beta 1 binding protein 1): Itgb1bp1<tm1Ref>/Itgb1bp1<tm1Ref> PMID:17567669
- Pmm2 (phosphomannomutase 2): Pmm2<tm1.1Jins>/Pmm2<tm2.1Jins> PMID:27053713
